Organism: Mus musculus
Source: MSigDB 2026.2.Mm, Mammalian Phenotype Ontology

Members (22):
Aldh1a2, Arhgap35, Chd7, Egr2, Erbb2, Erbb4, Fbln1, Gbx2, Hoxa1, Hoxa2, Hoxa3, Hoxb3, Kmt2a, Lmo4, Lmx1a, Megf8, Nkx2-9, Nrg1, Plxna4, Tasp1, Tbx1, Tcof1

Set: MP_ABNORMAL_GLOSSOPHARYNGEAL_NERVE_MORPHOLOGY
any structural anomaly of the sensory and autonomic axons to the parotid gland, carotid body, posterior third of the tongue; the branchial motor component contains motor fibers that innervate muscles that elevate the pharynx and larynx, and the tympanic branch supplies parasympathetic fibers to the otic ganglion
Exact source: MP:0001073
